Organism: Homo sapiens
Source: ChEA3 tissue library, pancreas
Content: genes co-expressed with the factor in samples of this tissue

Co-expressed genes (300):
SEC31B BTN2A2 ADAT2 RBM5 RFTN2 KCTD7 GON4L PRPF3 VASH1 STX1B TRIM45 ENTPD1 DNAH1 IL11RA TNRC6C ZNF621 AGK BTNL9 L3MBTL1 HAUS5 TMCO6 RAD52 WDR59 NPHP3 NSUN5P1
CLEC2D LRIG2 RSKR ZSWIM1 KCNAB2 NOD1 GABBR1 DPEP2 POM121L9P CLK4 ZBTB25 TOP3A INTS3 HERC2P9 RP11-793H13.10 ADCY10P1 ADARB1 PIAS2 NAA40 AFG3L1P SIN3B SUZ12P1 S100PBP SFI1 EGFL8
GARNL3 DCLRE1C PRKX GTF2IP20 CNTRL NISCH MAPKBP1 CEP164 ZNF337 TTLL3 FANCC APBB3 ZNF234 DHTKD1 RP11-166B2.1 GGA3 TBC1D10C ACCS NBPF15 POMT1 AGER ATG16L2 VAMP1 ORC2 MYO9A
ANKZF1 ZBTB48 SLC26A6 GANC COLQ TCEANC2 NAT9 OGG1 HDAC6 TRIM38 ZNF514 RPL32P3 TSC1 CENPT TNFRSF25 RRN3P1 RNF215 KCNAB3 TRPV1 DBF4B DNAAF9 PPM1M LTB4R WDR27 AFMID
ITGAL SLC9A5 SUGP2 TSSK4 EXOSC2 DRC4 RANBP10 TIPE1 SRSF4 NPEPL1 RASGRP2 PLCB2 ULK3 HDAC4 AGAP4 SCLY MAP4K1 CCR6 MTMR9LP KLHDC4 AP1G2 CCNL2 ZNF786 LY6G5B VPS53
YJEFN3 EZH1 ZNF236 ZNF76 PRR3 SANBR PTPN7 TMC8 TARBP1 RGL4 MYO18A PALD1 KAZN ARRB2 PILRB ACAP1 ZNF397 KCNIP2 TTLL5 TCHP ECHDC2 CPT1B TRIM41 THOC1 DNHD1
IFT172 RP4-800G7.2 CEP112 FBF1 CRLF3 UBA7 RASAL3 SYT15 PFN1P2 BTN3A2 TRBJ1-3 AGAP6 IBA57 CDK3 RILPL1 MTR FCHSD1 JAK3 PHYKPL ZNF605 AHSA2P STARD9 TTC31 MMS19 FANCD2
PARVG MTCO1P2 STRADA TUT4 PI4KAP2 CD27 FBXL20 MAST3 IFT122 IGF1 SGSM2 KRI1 DCAKD CCT6A3P ABCC10 GPLD1 NBPF8 STARD8 ATG7 ABHD18 RP11-488L18.4 ZNF37BP FARP2 TBKBP1 ABCD4
NCBP3 RP11-274B21.2 GNB3 SEPTIN4 MAP3K12 MICAL1 USF1 TYK2 WDR6 CEP192 FGD2 FAM193B POGZ RAB11FIP1P1 GAN CARMIL2 ZNF839 GLDN LPIN3 IGHV3-33-2 POLL CPAMD8 CNR2 SMARCC2 ZMAT1
NOS3 NPIPB5 GPR162 NEURL4 RABL2A POU2F2 TAF1 STK36 WASH2P DIP2A GGA1 THBS3 TLR10 HIF3A SCNN1D KAT2A MSANTD2 USP4 TRAF1 KIAA0825 MAP4K2 TNRC6B RP11-619A10.1 H2BC26 SDHAP1
NBPF26 ZNF224 PLA2G6 MYO9B NLGN3 IL27RA ANGEL2 CCDC66 AGAP5 CH17-5A7.1 ITFG2 ODF2 CROCCP3 YEATS2 STK11IP SETDB1 CTD-3006G17.2 CSF2RA RRN3P3 RREB1 TRAJ54 RANBP17 MRI1 PMS2P3 BICD1
NEMF TBCD ADD2 KANK3 ANKDD1A ACAD10 TRAJ16 ANKMY1 ARHGEF25 LRRC37A4P CCR4 MAST2 CHD3 CLCN2 USP32P1 CICP14 TRANK1 FILIP1 AP1M1 MTATP6P1 TTLL6 IL21R NBPF25P ZMIZ2 ANKRD13D

Transcription factor: ZNF589 (zinc finger protein 589)
